PTX3
Homo sapiens, miEAA, miRTarBase mature

microRNAs (3):
- hsa-miR-21-5p
- hsa-miR-224-5p
- hsa-miR-9-5p
